Alstrom syndrome
Homo sapiens, Harmonizome dataset WikiPathways Pathways 2024

An autosomal recessive disease that is characterized by multiorgan dysfunction. The key features are childhood obesity, blindness due to congenital retinal dystrophy, and sensorineural hearing loss with autosomal recessive inheritance and has_material_basis_in mutations in the ALMS1 gene. (Human Disease Ontology, DOID_0050473)

Link: https://www.wikipathways.org/pathways/WP5202.html
Set type: pathway
Association: protein-pathway associations from curated pathways
Measurement: association by literature curation

Genes (34):
- ACTN4 (actinin alpha 4)
- ALMS1 (ALMS1 centrosome and basal body associated protein)
- ARMCX5-GPRASP2 (ARMCX5-GPRASP2 readthrough)
- BLOC1S1 (biogenesis of lysosomal organelles complex 1 subunit 1)
- BLOC1S4 (biogenesis of lysosomal organelles complex 1 subunit 4)
- BLOC1S6 (biogenesis of lysosomal organelles complex 1 subunit 6)
- CEP19 (centrosomal protein 19)
- CEP192 (centrosomal protein 192)
- CIMAP3 (ciliary microtubule associated protein 3)
- DNM3 (dynamin 3)
- DTNBP1 (dystrobrevin binding protein 1)
- E2F4 (E2F transcription factor 4)
- GPR161 (G protein-coupled receptor 161)
- GPRASP2 (G protein-coupled receptor associated sorting protein 2)
- IFT172 (intraflagellar transport 172)
- IFT25 (intraflagellar transport 25)
- IFT27 (intraflagellar transport 27)
- IFT74 (intraflagellar transport 74)
- IFT81 (intraflagellar transport 81)
- MYO5B (myosin VB)
- NSFL1C (NSFL1 cofactor)
- PTCH1 (patched 1)
- RABL2A (RAB, member of RAS oncogene family like 2A)
- RFX1 (regulatory factor X1)
- RFX2 (regulatory factor X2)
- RFX3 (regulatory factor X3)
- RILPL1 (Rab interacting lysosomal protein like 1)
- SMO (smoothened, frizzled class receptor)
- SNAPIN (SNAP associated protein)
- STX5 (syntaxin 5)
- TFDP2 (transcription factor Dp-2)
- TUBG1 (tubulin gamma 1)
- VCP (valosin containing protein)
- VCPIP1 (valosin containing protein interacting protein 1)
